Organism: Mus musculus
Source: MSigDB 2026.2.Mm, GO biological process

Members (6):
Wwp2, Nedd4l, Kcnh2, Kcne5, Kcne3, Nedd4

Gene set: GOBP_NEGATIVE_REGULATION_OF_POTASSIUM_ION_EXPORT_ACROSS_PLASMA_MEMBRANE
negative regulation of potassium ion export across plasma membrane
Exact source: GO:1903765
